Organism: Xenopus tropicalis
Source: Gene Ontology annotations
Aspect: molecular function
Evidence codes: IEA electronic annotation

Genes annotated directly (1):
- pten (phosphatase and tensin homolog): enables, IEA

GO term: phosphatidylinositol-3,4-bisphosphate 3-phosphatase activity
Catalysis of the reaction: 1-phosphatidyl-1D-myo-inositol 3,4-bisphosphate + H2O = 1-phosphatidyl-1D-myo-inositol 4-phosphate + phosphate.
Identifier: GO:0051800
Parent terms: is a phosphatidylinositol-3,4-bisphosphate phosphatase activity
